# euchromatin binding

Organism: Candidozyma auris
Source: Gene Ontology annotations
Aspect: molecular function
Evidence codes: IEA electronic annotation

Binding to euchromatin, a dispersed and relatively uncompacted form of chromatin.

Genes annotated directly (1):
- B9J08_005508: enables, IEA

Identifier: GO:1990188
Parent terms: is a chromatin binding
